# Primary immunodeficiency with natural-killer cell deficiency and adrenal insufficiency ORPHA:75391

Organism: Homo sapiens
Source: Enrichr library Orphanet Augmented 2021
Set type: genes associated with a disease
Resource: http://www.orphadata.org/

Genes (101):
- ARHGAP11A (Rho GTPase activating protein 11A)
- ASPM (assembly factor for spindle microtubules)
- AUNIP (aurora kinase A and ninein interacting protein)
- AURKB (aurora kinase B)
- BIRC5 (baculoviral IAP repeat containing 5)
- BUB1 (BUB1 mitotic checkpoint serine/threonine kinase)
- BUB1B (BUB1 mitotic checkpoint serine/threonine kinase B)
- CCNA2 (cyclin A2)
- CCNB1 (cyclin B1)
- CCNB2 (cyclin B2)
- CCNF (cyclin F)
- CDC20 (cell division cycle 20)
- CDC25A (cell division cycle 25A)
- CDC25C (cell division cycle 25C)
- CDC45 (cell division cycle 45)
- CDC6 (cell division cycle 6)
- CDCA2 (cell division cycle associated 2)
- CDCA3 (cell division cycle associated 3)
- CDCA5 (cell division cycle associated 5)
- CDCA8 (cell division cycle associated 8)
- CDK1 (cyclin dependent kinase 1)
- CDT1 (chromatin licensing and DNA replication factor 1)
- CENPA (centromere protein A)
- CENPF (centromere protein F)
- CEP55 (centrosomal protein 55)
- CHEK1 (checkpoint kinase 1)
- CKAP2L (cytoskeleton associated protein 2L)
- CLSPN (claspin)
- CSE1L (chromosome segregation 1 like)
- DEPDC1 (DEP domain containing 1)
- DEPDC1B (DEP domain containing 1B)
- DHFR (dihydrofolate reductase)
- DLGAP5 (DLG associated protein 5)
- DSCC1 (DNA replication and sister chromatid cohesion 1)
- DTL (denticleless E3 ubiquitin protein ligase adapter)
- E2F8 (E2F transcription factor 8)
- ERCC6L (ERCC excision repair 6 like DNA helicase)
- ESPL1 (extra spindle pole bodies like 1, separase)
- EXO1 (exonuclease 1)
- FANCI (FA complementation group I)
- FEN1 (flap structure-specific endonuclease 1)
- FOXM1 (forkhead box M1)
- GINS1 (GINS complex subunit 1)
- GINS2 (GINS complex subunit 2)
- GTSE1 (G2 and S-phase expressed 1)
- HASPIN (histone H3 associated protein kinase)
- HJURP (Holliday junction recognition protein)
- HMMR (hyaluronan mediated motility receptor)
- IQGAP3 (IQ motif containing GTPase activating protein 3)
- KIF11 (kinesin family member 11)
- KIF14 (kinesin family member 14)
- KIF15 (kinesin family member 15)
- KIF18B (kinesin family member 18B)
- KIF20A (kinesin family member 20A)
- KIF23 (kinesin family member 23)
- KIF2C (kinesin family member 2C)
- KIF4A (kinesin family member 4A)
- KIFC1 (kinesin family member C1)
- MAD2L1 (mitotic arrest deficient 2 like 1)
- MCM10 (minichromosome maintenance 10 replication initiation factor)
- MCM2 (minichromosome maintenance complex component 2)
- MCM3 (minichromosome maintenance complex component 3)
- MCM4 (minichromosome maintenance complex component 4)
- MCM7 (minichromosome maintenance complex component 7)
- MELK (maternal embryonic leucine zipper kinase)
- MND1 (meiotic nuclear divisions 1)
- NCAPD2 (non-SMC condensin I complex subunit D2)
- NCAPG (non-SMC condensin I complex subunit G)
- NCAPG2 (non-SMC condensin II complex subunit G2)
- NCAPH (non-SMC condensin I complex subunit H)
- NEK2 (NIMA related kinase 2)
- NUF2 (NUF2 component of NDC80 kinetochore complex)
- NUSAP1 (nucleolar and spindle associated protein 1)
- ORC1 (origin recognition complex subunit 1)
- PAICS (phosphoribosylaminoimidazole carboxylase and phosphoribosylaminoimidazolesuccinocarboxamide synthase)
- PBK (PDZ binding kinase)
- PLK1 (polo like kinase 1)
- PLK4 (polo like kinase 4)
- POLQ (DNA polymerase theta)
- PRC1 (protein regulator of cytokinesis 1)
- RACGAP1 (Rac GTPase activating protein 1)
- RAD51 (RAD51 recombinase)
- RAD51AP1 (RAD51 associated protein 1)
- RAD54L (RAD54 like)
- RFC3 (replication factor C subunit 3)
- RRM1 (ribonucleotide reductase catalytic subunit M1)
- RRM2 (ribonucleotide reductase regulatory subunit M2)
- SKA3 (spindle and kinetochore associated complex subunit 3)
- SPAG5 (sperm associated antigen 5)
- TEDC2 (tubulin epsilon and delta complex 2)
- TICRR (TOPBP1 interacting checkpoint and replication regulator)
- TIMELESS (timeless circadian regulator)
- TOP2A (DNA topoisomerase II alpha)
- TPX2 (TPX2 microtubule nucleation factor)
- TRIP13 (thyroid hormone receptor interactor 13)
- TROAP (trophinin associated protein)
- TTK (TTK protein kinase)
- TYMS (thymidylate synthetase)
- UHRF1 (ubiquitin like with PHD and ring finger domains 1)
- WDHD1 (WD repeat and HMG-box DNA binding protein 1)
- ZWINT (ZW10 interacting kinetochore protein)
